# Highly expressed in Neuron

Organism: Mus musculus
Source: miEAA, Cellular miRNAome Highly expressed mature

microRNAs (9):
mmu-miR-10a-5p mmu-miR-10b-5p mmu-miR-181a-5p mmu-miR-21a-5p mmu-miR-26a-5p mmu-miR-9-5p mmu-miR-92a-3p mmu-miR-92b-3p mmu-miR-99a-5p
